Pathway: Acetaminophen Metabolism Pathway
Species: Homo sapiens
Database: PathWhiz, Enrichment Map gene sets
Identifier: PW000616

Genes (30):
ABCB1 ABCC1 ABCC4 ABCC5 ABCG2 CYP1A2 CYP2A6 CYP2D6 CYP2E1 CYP3A4 DNAJB11 ERP29 GSTP1 GSTT1 HSP90B1 HSPA5 HYOU1 PDIA2 PDIA4 PDIA6 PPIB SDF2L1 SULT1A1 SULT1A4 SULT1E1
SULT2A1 UGT1A1 UGT1A6 UGT1A9 UGT2B15
